GO term: peptide biosynthetic process
Species: Arabidopsis thaliana
Database: Gene Ontology annotations
Description: The chemical reactions and pathways resulting in the formation of peptides, compounds of 2 or more (but usually less than 100) amino acids where the alpha carboxyl group of one is bound to the alpha amino group of another. This may include the translation of a precursor protein and its subsequent processing into a functional peptide.
Identifier: GO:0043043
Synonyms: peptide anabolism; peptide biosynthesis; peptide formation; peptide synthesis
Parent terms: is a peptide metabolic process; is a biosynthetic process
Child terms with annotated genes: nonribosomal peptide biosynthetic process (3)
Aspect: biological process
Evidence codes: IEA electronic annotation

Genes annotated directly (1):
- AT3G08740 (elongation factor P (EF-P) family protein): involved in, IEA

Further genes annotated to more specific terms (3):
- AT5G35930 (AMP-dependent synthetase and ligase family protein)
- GSH1 (glutamate-cysteine ligase)
- GSH2 (glutathione synthetase 2)
